Transcription factor: NRF1 (nuclear respiratory factor 1)
Species: Homo sapiens
Database: ChEA3 tissue library, lung
Content: genes co-expressed with the factor in samples of this tissue

Co-expressed genes (300):
AC125232.1, DUSP2, BTG1, CHTOP, RBM14, CDC42SE2, FYN, RASSF5, TNFRSF1B, SYTL3, SARAF, IL12RB2, CYTIP, PNRC1, SMAP2, FOXP3, PIK3CD, PPP1R16B, PPP3CC, CERK, HSP90AB2P, CTB-47B11.1, GPS2, PRKCH, RP11-61L23.2,
CCSER2, RUNX3, PTGER4, RASGRP1, PIM2, IL2RG, TBX21, UBOX5, STK17A, TRGV7, CD7, HMGB1P5, ZNF602P, KMT2E, RP11-90H3.2, ZNF44, RP11-65E22.2, NFKB1, RPL5P22, ITPRIPL1, PIM1, RPL23P2, RP11-172F4.2, ELL, IRF4,
STAT5A, HMGB1P20, PRKCQ, FGFR1OP2, PLCL2, SLC7A5P1, ORAI1, RPS19P3, LCP1, GFI1, ZNF649, IL21R, RELB, IL27RA, CYFIP2, RP11-552F3.12, PRDM1, SH2D2A, PIK3IP1, GATA3, ARID5A, CORO7, SIAH2, P2RY10, CBX3P9,
PHF1, PFN1P1, GNA13, TTF2, INPP5D, RORA, TOMM20P2, ZFP36L2, PBX4, CD96, IL2RB, ZC3HAV1, FBXL14, TAP1, EOMES, SEPTIN7P7, DEDD2, RNF166, RP11-700P18.2, ZBTB48, CKS1BP3, SLC71A1, RSBN1, RASSF1, SEC61A2,
TCF7, RHOH, NSMCE3, GPBP1, GPATCH4, DEF6, RPL5P5, RAB8B, UBQLN2, RP11-364B6.2, DUSP8P5, PITPNC1, NFATC2, NFKBIE, CD6, BATF, BMAL1, POLG, RFXAP, DUSP10, HERPUD2, ADORA2A, NCR3, GABPB1, ARL4C,
SUPV3L1, ZNF410, CRLF3, C9orf78, MATK, DDX24, CREM, IKZF1, PLEKHF1, ACAP1, SIK3, GNG2, ZHX2, HMGB1P11, GTPBP1, TERF2IP, MSL2, CNNM3, CHST7, CCDC174, CTC-559E9.6, TSC22D3, AL513412.1, SKAP1, BCL3,
CD247, ZNF335, SRSF4, RASAL3, G2E3, ADAM8, AC104306.1, GSPT1, FNBP1, PDXP, UBR7, ITK, LPAR2, TRGC1, ADGRE5, JAK1, TMIGD2, TNFRSF18, ARHGEF3, TRGV9, ARHGAP25, GPATCH3, ZNF589, TNIP2, PTPN7,
CCR6, RP11-887P2.3, HBP1, RLF, ALKBH5, SAMD3, DENND1C, SNAI3, PCIF1, FGD3, ASB16, PRKD2, SERPINB9, PIM3, LTA, LILRA4, ID2, BORCS5, SETDB2, ITPKB, CD5, RP11-651P23.4, SAP30, ARF6, CNOT8,
S1PR5, CXCR4, DNAJB1, RP11-705C15.2, CCDC117, BAIAP3, FRAT2, CD53, MED30, MTFP1, BRD1, DDX59, MXI1, MYO1G, FAM107B, KCNA3, LRRC8C, KLRC3, SLC15A4, TRAPPC10, RAB9A, CLEC2B, CLDND1, RECQL, UBE2D3,
ZNF394, TSEN54, KLHL28, RBM4, LITAF, HLA-B, TANK, ADA, AOAH, CBLB, FBXO42, RNF4, PTPN22, RP4-742C19.12, IL10RA, CST7, RP11-277P12.6, ZBTB2, TRBC1, SELPLG, RP4-800G7.2, HLA-A, IRF1, IGFLR1, RAB39B,
GNLY, FOXO1, HSFY1, XCL1, IP6K1, MEI1, TRGV5P, RIN3, RP11-425L10.1, FBXO34, WBP11P1, TIFA, WTAP, MAP4K1, RP11-75L1.2, UBC, RNF10, PRF1, PTGER2, LSP1, JAKMIP1, SESN1, ARHGAP9, FAM53B, ATG4D,
CRTAM, CMTM3, HLA-C, CYTH1, MAP2K3, PAXX, P2RY8, ZNF821, HMGB2, ZNF296, GBP2, USP42, GPKOW, ADPRM, IL18RAP, GRK6, RPS6P25, N4BP3, PPM1B, SLC2A3, KLF6, IL2RA, ITGB2, TXK, LCK
